# MBD1 (methyl-CpG binding domain protein 1)

Organism: Homo sapiens
Source: TFLink, small- and large-scale evidence

Targets (2395):
A2M, AAR2, AARS1, AARS2, AATF, ABCA3, ABCB1, ABCB6, ABCC10, ABCC12, ABHD12, ABHD14B, ABHD16A, ABHD5, ABR, ABRAXAS2, ABT1, ACBD3, ACBD4, ACIN1, ACLY, ACP1, ACSF3, ACSL3, ACSS2,
ACTG1, ACTL6B, ACTR1B, ACTR3, ACVR1, ACY1, ADAP2, ADAT1, ADAT2, ADCY4, ADGRB3, ADGRG3, ADHFE1, ADNP, ADPRM, ADRA1D, AEBP2, AFMID, AGBL5, AGFG1, AGGF1, AGK, AHI1, AHSA2P, AIFM2,
AIG1, AIMP2, AJUBA, AK2, AKAP10, AKR1A1, ALAD, ALAS1, ALB, ALDH3A2, ALDH7A1, ALDOA, ALG1, ALG10, ALG3, ALG5, ALKBH2, ALKBH3, ALOX12B, ALOX5, ALYREF, AMZ2, ANAPC11, ANAPC16, ANGEL1,
ANGPTL4, ANGPTL8, ANKAR, ANKHD1, ANKRD13C, ANKRD13C-DT, ANKRD18A, ANKRD23, ANKRD24, ANKRD36, ANKRD39, ANKRD40, ANKRD46, ANKS3, ANO10, ANO7, ANO8, ANP32E, ANTKMT, ANTXR1, ANXA11, ANXA2, ANXA9, AP2A2, AP3B2,
AP3M2, AP3S1, AP3S2, AP4M1, AP5S1, APBA1, APEX1, API5, APLP2, APMAP, APOH, APP, ARFGAP3, ARFGEF2, ARFRP1, ARHGAP24, ARHGAP25, ARHGAP29, ARHGAP40, ARHGEF12, ARHGEF18, ARID1A, ARID1B, ARID5A, ARIH1,
ARL14EP, ARL4A, ARL4D, ARL6IP1, ARL8B, ARMC7, ARRDC2, ARV1, ARX, ASB3, ASCC1, ASPHD1, ASPSCR1, ATAD2B, ATAD5, ATF3, ATF4, ATF6, ATF7-NPFF, ATF7IP2, ATG12, ATG4B, ATIC, ATN1, ATP13A4,
ATP1B3, ATP5F1B, ATP5F1E, ATP5MC2, ATP5MF, ATP5MF-PTCD1, ATP5MJ, ATP6V1B2, ATP9B, ATR, ATRN, ATXN1L, ATXN2L, AURKA, AURKAIP1, AXIN2, B2M, B4GALNT1, B4GALT4, BAG2, BAHCC1, BAIAP2, BANF1, BANP, BARHL1,
BASP1, BAZ1A, BBS1, BBS2, BCAM, BCAR1, BCAT1, BCL2L1, BCL2L11, BCL7B, BCL7C, BECN1, BEND3, BFAR, BFSP1, BICDL1, BICRA, BIN1, BIRC3, BLOC1S1, BMERB1, BMF, BMI1, BMP4, BMS1,
BNIP1, BOD1L1, BOLA1, BORA, BORCS7, BORCS7-ASMT, BPHL, BPNT1, BPTF, BRCA1, BRF2, BRIX1, BRK1, BRME1, BRMS1L, BSDC1, BSG, BTAF1, BTG1, C11orf98, C14orf93, C15orf40, C16orf46, C17orf100, C17orf75,
C18orf32, C1D, C1GALT1C1L, C1orf52, C1QBP, C1QL4, C1RL, C2CD5, C2orf42, C2orf68, C2orf76, C5AR1, C5orf63, C6orf62, C6orf89, C8orf82, CAAP1, CAB39, CABLES1, CABP1, CALM1, CALM2, CALM3, CAMKMT, CAMLG,
CANX, CAP2, CARMIL2, CASC3, CASKIN2, CASP2, CATSPERD, CATSPERG, CBFA2T2, CBFB, CBX4, CC2D1A, CC2D1B, CCDC107, CCDC121, CCDC126, CCDC134, CCDC138, CCDC142, CCDC174, CCDC43, CCDC57, CCDC59, CCDC83, CCDC86,
CCDC88A, CCNB1, CCNC, CCND1, CCND3, CCNJ, CCNJL, CCNL1, CCT4, CCT6B, CCT7, CCT8, CCZ1B, CD63, CD8A, CD99, CDC16, CDC25B, CDC25C, CDC42EP1, CDC73, CDH24, CDIP1, CDIPT, CDK11A,
CDK18, CDK4, CDK5R1, CDK5RAP1, CDK5RAP3, CDKAL1, CDKL3, CDKL4, CDKN1A, CDON, CDR2, CDS2, CEBPZ, CEBPZOS, CEMP1, CENPA, CENPB, CENPQ, CENPS, CENPS-CORT, CENPT, CENPU, CENPV, CEP250, CEP295,
CEP95, CERS6, CES2, CFAP20, CFAP206, CFAP410, CFAP52, CFAP61, CFAP69, CFAP74, CFAP96, CHCHD2, CHCHD7, CHD1L, CHD8, CHD9, CHEK1, CHIC2, CHMP1B, CHMP3, CHMP4A, CHORDC1, CHP1, CHRAC1, CIAO2B,
CILK1, CISD1, CITED2, CLASP1, CLCC1, CLCN7, CLDN7, CLIC1, CLK1, CLK2, CLN6, CLNS1A, CLTB, CLU, CLUH, CMC2, CMSS1, CMTR2, CNBD2, CNIH2, CNOT11, CNOT9, CNP, CNPPD1, CNPY4,
CNTD1, COA3, COASY, COCH, COG4, COG8, COMMD1, COMMD10, COMMD2, COMMD4, COMMD6, COMMD9, COMTD1, COPA, COPS5, COPS6, COPS7A, COPS7B, COPS9, COQ5, CORO6, COX16, COX6C, COXFA4L3, CPLX2,
CPNE1, CPQ, CRAMP1, CREB1, CRLS1, CRNKL1, CRYM, CSGALNACT1, CSHL1, CSKMT, CSNK1D, CSNK2A1, CSPP1, CSTF1, CTDNEP1, CTDP1, CTNNB1, CTNNBL1, CTR9, CTSA, CTSB, CTSH, CTU2, CTXN2, CUEDC1,
CUEDC2, CUL2, CUL4A, CUL9, CUX1, CWC25, CWC27, CXCL12, CYB561D1, CYB561D2, CYB5R4, CYBA, CYCS, CYGB, CYP20A1, DAAM1, DAGLB, DALRD3, DAPK2, DARS1, DAXX, DAZAP1, DBF4B, DBI, DBP,
DCAF11, DCP1A, DCTPP1, DCUN1D4, DCUN1D5, DDIT4, DDX1, DDX18, DDX19A, DDX19B, DDX25, DDX27, DDX46, DDX47, DDX5, DDX51, DDX55, DECR2, DEF6, DEMA1, DENND10, DENND3, DENR, DEPDC7, DEPP1,
DET1, DFFA, DGCR8, DGUOK, DHDDS, DHRS1, DHRS2, DHX33, DHX35, DHX40, DHX8, DIABLO, DIAPH1, DIDO1, DIP2B, DIP2C-AS1, DIS3L2, DLD, DLGAP4, DLX2, DLX6, DMAP1, DMKN, DNAAF11, DNAAF8,
DNAJB13, DNAJB2, DNAJC2, DNAJC25, DNAJC25-GNG10, DNLZ, DNM2, DNMT3A, DNPH1, DNTTIP1, DNTTIP2, DOC2A, DOCK6, DOHH, DOK1, DOLK, DOT1L, DPH1, DPM2, DPP9, DPY19L1, DPY19L4, DPY30, DRC4, DRG2,
DSC2, DSE, DSP, DSTYK, DTD1, DTD2, DUS2, DUS3L, DUSP19, DUSP28, DUSP6, DVL2, DYM, DYNC2H1, DYNC2LI1, DYNLRB1, DYNLRB2, DYNLT2, DYRK3, DYRK4, E4F1, EAPP, EBAG9, ECD, ECE2,
ECI1, EDC4, EDEM2, EEF1A1, EEF1AKMT4, EEF1AKMT4-ECE2, EEF1G, EEF2K, EEFSEC, EFCAB13, EFHD1, EFNA1, EGLN2, EGLN3, EHD2, EID1, EIF1AD, EIF2AK1, EIF2B3, EIF2B4, EIF2B5, EIF2D, EIF2S2, EIF3B, EIF3D,
EIF3M, EIF4A1, EIF4A2, EIF4A3, EIF4E2, EIF4EBP3, EIF4G3, EIF5A2, ELAVL1, ELMOD3, ELOF1, ELOVL2, ELP5, EMC4, EMC9, EME1, EME2, EML2, EML4, EMX1, ENAH, ENC1, ENDOG, ENKD1, ENO1,
ENOSF1, ENPP3, ENTPD6, ENTR1, ENTREP3, EP400P1, EPB41L4B, EPHA2, EPHB4, EPHX2, EPM2A, EPN1, EPRS1, EPS15L1, EPS8, ERCC1, ERCC3, ERCC5, ERCC6L2, ERI2, ERLEC1, ERLIN2, ERMARD, ERMP1, ERRFI1,
ESF1, ESR1, ESYT1, ESYT3, ETAA1, ETHE1, ETS1, ETS2, ETV4, EVA1A, EVI5, EXD1, EXD2, EXD3, EXOC2, EXOC3L1, EXOC6B, EXOC7, EXOG, EXOSC3, EXOSC6, EXOSC8, EXOSC9, EXTL3, EZR,
FAAH, FAAP100, FAIM, FAM107B, FAM117A, FAM117B, FAM13A, FAM149B1, FAM151B, FAM162A, FAM20A, FAM220A, FAM228B, FAM229B, FAM237A, FAM43A, FAM53C, FAM8A1, FAN1, FANCA, FANCD2, FANCG, FANCI, FANCL, FASN,
FASTKD1, FASTKD2, FASTKD4, FASTKD5, FAU, FBLL1, FBXL2, FBXL4, FBXL9P, FBXO17, FBXO22, FBXO27, FBXO28, FBXO31, FBXO34, FBXO4, FBXO46, FBXW9, FDXR, FEM1A, FER, FEZ2, FGA, FGF9, FGFR4,
FGL1, FILIP1L, FITM2, FJX1, FKBP1A, FLT3LG, FLYWCH1, FMNL2, FMNL3, FOS, FOSL2, FOXA2, FOXJ3, FOXK2, FOXN3, FOXP2, FOXQ1, FRA10AC1, FRG1, FRMD3, FRS2, FRS3, FSD1, FTL, FUCA2,
FUS, FUT5, FXN, G3BP1, G6PC3, GAD1, GADD45A, GADD45B, GADD45GIP1, GAPDH, GATAD1, GATAD2A, GATC, GBX2, GCC1, GCC2, GCFC2, GCLC, GDF15, GDF5, GEMIN2, GEMIN4, GEMIN5, GEMIN6, GEMIN7,
GET4, GFI1B, GFM2, GGA2, GGCX, GGT7, GH1, GHRL, GID8, GINS1, GLB1L, GLDC, GLOD4, GLRA1, GLRX3, GLS, GLS2, GLUL, GMDS, GMEB2, GNAI2, GNAS, GNL3, GNPTG, GOLGA3,
GOLGA4, GORASP2, GOSR1, GOSR2, GOT2, GPALPP1, GPATCH3, GPN1, GPN3, GPR158, GPR162, GPR6, GPRC5B, GPRC5C, GPX1, GRIA2, GRIN1, GRIN2A, GRK4, GRM1, GRM2, GSDMD, GSR, GSS, GSTCD,
GSX1, GTF2A1, GTF2B, GTF2H4, GTF2H5, GTF3A, GTF3C3, GTF3C5, GTF3C6, GTPBP10, GTPBP3, GUK1, GXYLT1, GYS1, H1-10, H1-4, H2AC11, H2AC6, H2AX, H2BC17, H3-3A, H3C1, H4C1, HAAO, HACE1,
HAL, HAPSTR1, HASPIN, HAT1, HAUS4, HAUS5, HAUS6, HAVCR2, HDAC2, HDAC4, HDAC5, HDGF, HEATR1, HEATR5A, HECA, HELQ, HEMK1, HEMK2, HES1, HEXA, HEXIM1, HEXIM2, HHATL, HIC1, HID1,
HINT1, HINT3, HIRA, HLCS, HLF, HLTF, HM13, HMGA1, HMGB1, HMOX2, HNF1A, HNF4G, HNMT, HNRNPC, HNRNPH1, HNRNPM, HNRNPR, HNRNPUL1, HOMER2, HOOK2, HOXD1, HPCAL1, HRAS, HRH3, HROB,
HS3ST2, HS6ST1, HSD11B1L, HSD17B11, HSD17B14, HSD17B6, HSD3B7, HSF2BP, HSF4, HSP90AA1, HSP90AB1, HSPA1A, HSPA1B, HSPA1L, HSPA2, HSPA9, HSPB1, HSPH1, HTD2, HTR5A, HUS1, ICAM1, ICE2, ICMT, ID1,
ID2, IDH1, IDH3B, IER2, IER5, IFI35, IFNGR1, IFT140, IFT172, IFT38, IFT56, IGF2, IGFBP3, IGFL4, IGHMBP2, IKZF3, IL18R1, IL34, ILF3, ILK, INKA1, INO80B, INO80B-WBP1, INO80C, INO80D,
INSR, INTS1, INTS12, INTS14, INTS2, INTS5, INTS6, INTS7, IPO11, IPO4, IPO7, IQCK, IQGAP2, IRF2, IRF2BP2, IRF2BPL, IRF8, IRF9, ISG20L2, ISL2, ISLR2, IST1, ITGA7, ITGAE, ITGB3,
ITGB4, ITGB5, ITK, ITPR1, ITPRID2, JAG1, JAGN1, JMJD1C, JMJD4, JPT1, JPT2, JRK, JSRP1, JUNB, KANSL1L, KANSL2, KANSL3, KAT14, KAT5, KAT7, KATNA1, KAZALD1, KBTBD4, KBTBD6, KCNAB2,
KCNB1, KCNC1, KCNH6, KCNK12, KCNQ2, KCTD14, KCTD20, KCTD5, KDM1A, KDM2A, KDM3A, KDM4A, KDM5B, KHDRBS1, KHK, KIAA0232, KIAA1143, KIAA1586, KIF12, KIF15, KIF16B, KIF18B, KIF27, KIF2A, KIFC1,
KIZ, KLF11, KLHDC4, KLHL11, KLHL22, KLLN, KMT2C, KMT5B, KNOP1, KPNA6, KRABD2, KRABD5, KRAS, KRI1, KRR1, KRTDAP, KYAT1, L3MBTL2, LACTB2, LAMP1, LAMP3, LAMTOR1, LAMTOR5, LAP3, LAPTM4A,
LARS1, LARS2, LATS2, LDAH, LEF1, LEMD2, LEMD3, LEO1, LFNG, LGALS3BP, LGMN, LHFPL5, LHX3, LIMD1, LIMD2, LIMS1, LMCD1, LMO7, LMTK2, LONP1, LONP2, LRMDA, LRP10, LRP12, LRRC47,
LRRC56, LRRC59, LRRC71, LRRC8A, LRRC8C, LRSAM1, LSG1, LSM11, LSM7, LTAP1, LTBP1, LTBR, LTV1, LUC7L, LUC7L2, LY6G5C, LZTFL1, LZTS3, MAD2L1BP, MADCAM1, MAF1, MAFA, MAFB, MAFK, MAGOH,
MAGOHB, MAML3, MAN1A1, MANBAL, MAP1LC3B, MAP2K1, MAP2K2, MAP3K13, MAP3K6, MAP7D2, MAPK11, MAPK14, MAPK8IP2, MAPKBP1, MAPT, MARCHF10, MARCHF4, MARCHF7, MARCHF8, MARK4, MAST1, MAT2A, MATR3, MAZ, MBD1,
MBLAC2, MBTPS2, MC5R, MCL1, MCM4, MCM7, MCM8, MCMBP, MCU, MDC1, MDH1, MDH1B, MDH2, MDP1, MED22, MED23, MED24, MED31, MED7, MEGF8, MEIS1, MEMO1, MEPCE, MEST, METAP1D,
METTL15, METTL25, METTL2A, METTL2B, METTL5, METTL9, MFAP3L, MFF, MFSD11, MGA, MGAT5B, MGMT, MIA2, MICU3, MIEN1, MIR1915HG, MITD1, MIX23, MKRN3, MLF1, MLLT1, MLNR, MLX, MLXIPL, MMP14,
MMP17, MMUT, MNAT1, MOGS, MOK, MON1A, MPDU1, MRM3, MRNIP, MRPL1, MRPL16, MRPL19, MRPL20, MRPL21, MRPL27, MRPL30, MRPL35, MRPL38, MRPL39, MRPL4, MRPL40, MRPL44, MRPL49, MRPL58, MRPS10,
MRPS15, MRPS17, MRPS18B, MRPS18C, MRPS23, MRPS25, MRPS31, MRPS34, MRPS35, MRRF, MSH5, MSL2, MSTO1, MSX1, MT2A, MTERF1, MTERF4, MTF1, MTF2, MTHFD1, MTHFD1L, MTHFD2, MTIF2, MTMR2, MTMR9,
MTRES1, MTX2, MXD4, MYCBP2, MYLIP, MYO1B, MYOM1, MYPOP, MZT1, MZT2B, NAA16, NAA20, NAB2, NABP1, NAE1, NAF1, NAGPA, NANS, NAPB, NAPG, NAT10, NBAS, NBPF1, NBR1, NCBP2,
NCBP2AS2, NCBP3, NCEH1, NCOA5, NCOA7, NCSTN, NDST2, NDUFA10, NDUFA12, NDUFA13, NDUFAB1, NDUFAF1, NDUFAF3, NDUFAF5, NDUFAF7, NDUFB10, NDUFB6, NDUFB7, NDUFC1, NDUFC2, NDUFC2-KCTD14, NDUFS3, NDUFS4, NDUFS7, NDUFV1,
NDUFV3, NECAB3, NECAP2, NEK2, NEK4, NELFA, NELFCD, NEMF, NEMP1, NET1, NETO2, NEU1, NEURL2, NEURL3, NFAT5, NFATC2IP, NFATC3, NFE2L1, NFE2L2, NFIA, NFIC, NFKB2, NFKBIA, NFKBIZ, NFS1,
NFX1, NGFR, NHERF1, NHLRC1, NICOL1, NIP7, NIPSNAP2, NIT2, NKAIN1, NKIRAS2, NKX2-1, NKX3-2, NLE1, NLRC4, NLRP14, NME1, NME2, NME6, NMRAL1, NOB1, NOC3L, NOC4L, NOL10, NOL12, NOL3,
NOL7, NOL9, NOM1, NOMO1, NOP10, NOP14, NOP53, NOP58, NOP9, NOS3, NOSIP, NOTUM, NOXA1, NPDC1, NPLOC4, NPPB, NPRL2, NPRL3, NPTX1, NR1D1, NR1H2, NR2C1, NR6A1, NRL, NRP1,
NSA2, NSD3, NSFL1C, NSL1, NSMCE4A, NSUN5, NUB1, NUBP1, NUBPL, NUDT17, NUDT22, NUF2, NUFIP1, NUFIP2, NUP107, NUP153, NUP188, NUP214, NUP43, NUP50, NUP54, NUP58, NUS1, NUTM1, NXF1,
NXN, OAT, OAZ1, OBI1, ODAD4, ODC1, OGDHL, OLFM1, ONECUT1, OPA1, OPRM1, ORMDL3, OSBP2, OSBPL6, OSBPL8, OSGEP, OSTM1, OTOP2, OTUD1, OTUD3, OTULIN, OXA1L, OXTR, P2RX6, P3H2,
PAAT, PACSIN2, PAFAH2, PAGR1, PALM, PAM16, PAQR4, PARD6B, PARL, PARN, PARP12, PARP3, PATL2, PAXBP1, PBK, PBRM1, PC, PCBP2, PCCA, PCCB, PCDHB2, PCED1A, PCF11, PCGF1, PCID2,
PCK1, PCK2, PCMTD2, PCNA, PCNX4, PCSK1, PDCD2L, PDCD7, PDE11A, PDE4C, PDE6B, PDE6D, PDHB, PDIA3, PDIA5, PDIA6, PDK1, PDK2, PDRG1, PDSS1, PDZD9, PEDS1, PEDS1-UBE2V1, PELP1, PET117,
PEX14, PEX3, PFKFB3, PGBD5, PGGT1B, PGP, PGRMC2, PGS1, PHACTR4, PHAF1, PHAX, PHB1, PHF1, PHF20, PIEZO1, PIGB, PIGBOS1, PIGG, PIGH, PIGL, PIGU, PIK3IP1, PIK3R3, PIKFYVE, PIP4K2B,
PIP5K1C, PIP5KL1, PKP3, PLAG1, PLCB1, PLCG2, PLEC, PLEKHG2, PLEKHG4, PLEKHH1, PLEKHJ1, PLEKHM3, PLIN2, PLK3, PLXDC1, PMM2, PMPCA, PMS2, PNP, PNPLA6, PNPT1, PNRC2, POC5, PODXL2, POLDIP3,
POLE2, POLE4, POLH, POLM, POLR1A, POLR1F, POLR1H, POLR2A, POLR2C, POLR2D, POLR2I, POLR3D, POLR3G, POM121L2, POMT1, POR, POU4F1, PPA2, PPAN, PPARD, PPFIA3, PPIG, PPM1G, PPM1H, PPM1M,
PPM1N, PPP1CC, PPP1R10, PPP1R15A, PPP1R37, PPP1R3B, PPP2CB, PPP4C, PPP4R3A, PPP6R1, PPP6R2, PPT2, PRAP1, PRDX2, PREPL, PRICKLE4, PRIM1, PRKCE, PRKCZ, PRKDC, PRKRIP1, PRLR, PRMT5, PRP4K, PRPF18,
PRRG2, PRRT1, PSCA, PSMA6, PSMB1, PSMB5, PSMB6, PSMB9, PSMC1, PSMC2, PSMC3IP, PSMC4, PSMD1, PSMD12, PSMD3, PSMD7, PSMD9, PSME3, PSMF1, PSMG4, PSORS1C1, PSPC1, PSPH, PSTK, PTCD1,
PTCD3, PTDSS2, PTEN, PTGES3, PTK6, PTK7, PTMA, PTOV1, PTP4A2, PTPRN, PTPRS, PTRH2, PURB, PUS1, PUS10, PUS3, PVR, PXT1, PYCR1, QPCTL, QTGAL, R3HCC1, R3HDM2, RAB11FIP1, RAB27A,
RAB2B, RAB37, RAB3C, RAB5IF, RAB7A, RABGGTA, RABGGTB, RAD1, RAD18, RAD51C, RAD9B, RAE1, RAF1, RALGAPA1, RALGAPB, RALGDS, RAMAC, RAMP1, RAN, RANBP2, RANBP3, RAP2B, RARS1, RASD1, RASGRF1,
RASIP1, RBBP5, RBL2, RBM12, RBM15B, RBM18, RBM23, RBM24, RBM25, RBM28, RBM45, RBMX, RBPJ, RBSN, RCAN1, RCC1, RCL1, RERG, RESF1, RESP18, RETREG2, RETSAT, REX1BD, REXO5, RFC1,
RFC3, RFC4, RFESD, RFT1, RFWD3, RGL2, RGS2, RGS5, RGS6, RHBDF1, RHEB, RHOB, RHOT2, RIF1, RILP, RINT1, RIOX1, RMDN2, RMI2, RMP64, RND1, RND2, RNF103, RNF114, RNF130,
RNF145, RNF149, RNF166, RNF19A, RNF216, RNF227, RNF43, ROMO1, RPA2, RPF1, RPF2, RPH3A, RPL11, RPL12, RPL13, RPL13A, RPL21, RPL22L1, RPL24, RPL27, RPL28, RPL29, RPL3, RPL34, RPL36,
RPL37, RPL38, RPL5, RPL7A, RPL7L1, RPL8, RPLP0, RPLP1, RPP14, RPS10, RPS10-NUDT3, RPS12, RPS13, RPS15, RPS15A, RPS2, RPS20, RPS26, RPS27L, RPS3, RPS6, RPS6KB1, RPS7, RPS8, RPTOR,
RPUSD3, RREB1, RRN3, RRP1, RRP15, RRP1B, RRP8, RRP9, RSAD1, RSRC1, RTEL1, RTKN, RTTN, RUNDC3A, RUNX1, RUSF1, RWDD3, S100A2, S100PBP, SACK1D, SAE1, SAFB2, SAMD3, SAMD4A, SAR1B,
SATB2, SAYSD1, SBNO2, SCAMP1, SCAMP5, SCAND1, SCAND3, SCAP, SCFD1, SCG2, SCG3, SCGN, SCNN1G, SCO1, SCRT1, SDAD1, SDC1, SDC4, SDHAF1, SDR39U1, SEC13, SEC14L1, SEC22B, SEC23A, SEC23IP,
SECISBP2L, SECTM1, SEH1L, SELENOM, SELENOP, SEMA3B, SEMA4C, SEMA6A, SENP5, SEPTIN11, SERAC1, SERPINA11, SERPINA3, SERPINB9, SERPINF1, SETD5, SETDB1, SETX, SEZ6, SEZ6L2, SF3A2, SF3A3, SF3B3, SF3B5, SF3B6,
SFXN5, SGK1, SGTA, SH2B1, SH2D6, SH3BP2, SH3GL1, SH3YL1, SHANK2, SHARPIN, SHC4, SHLD1, SIL1, SIRT6, SLBP, SLC12A1, SLC13A3, SLC13A5, SLC16A1, SLC16A3, SLC16A6, SLC18B1, SLC19A2, SLC1A4, SLC1A5,
SLC22A23, SLC24A1, SLC25A10, SLC25A12, SLC25A13, SLC25A19, SLC25A25, SLC25A33, SLC25A39, SLC25A51, SLC27A5, SLC2A4, SLC2A4RG, SLC30A5, SLC30A6, SLC33A1, SLC35A3, SLC35B1, SLC35E3, SLC35F5, SLC36A1, SLC38A2, SLC39A11, SLC39A3, SLC3A2,
SLC44A1, SLC45A4, SLC4A1AP, SLC4A7, SLC60A1, SLC60A2, SLC6A12, SLC7A5, SLC7A6, SLC7A7, SLC9A1, SLF2, SLMAP, SLTM, SLX9, SMAD5, SMARCAD1, SMARCD2, SMC3, SMG8, SMIM26, SMLR1, SMOX, SMPD4, SNAI1,
SNAP23, SNAP47, SNAPC4, SNAPC5, SND1, SNF8, SNRNP27, SNRNP35, SNRNP48, SNRNP70, SNRPA1, SNRPB, SNRPB2, SNRPD1, SNRPD2, SNTG1, SNU13, SNX17, SNX18, SNX21, SNX9, SOCS3, SOCS6, SOD1, SORT1,
SOS1, SOX6, SP5, SPAG1, SPAG4, SPATS2, SPHK1, SPIRE2, SPNS1, SPOCK1, SPON2, SPOP, SPOPL, SPOUT1, SPPL2B, SPRED2, SPRY1, SPRY4, SPRYD4, SPRYD7, SPTBN1, SQSTM1, SRARP, SREK1IP1, SRFBP1,
SRGAP3, SRP19, SRP68, SRP9, SRPK1, SRRM1, SRRM3, SRRT, SRSF1, SRSF10, SRSF2, SRSF4, SRSF7, SRXN1, SSR1, SSTR5, SSU72, SSUH2, ST7, STAG1, STAM2, STAT1, STAT3, STAU1, STC2,
STEAP1B, STEAP2, STIP1, STK10, STK16, STK40, STMN3, STMP1, STN1, STRADB, STUM, STX10, STX16, STX16-NPEPL1, STX18, STX4, STX8, STXBP2, STXBP3, STYXL1, SUB1, SULT6B1, SUMF1, SUMO1, SUPT3H,
SUPT7L, SVIL, SVOP, SYCP2, SYN1, SYN3, SYNJ1, SYNJ2, SYNM, SYP, SYPL1, SYS1, SYS1-DBNDD2, SYT5, SYT8, SYTL1, TAB1, TACO1, TAF11, TAF13, TAF1C, TAF4, TAF5, TAF6, TAF8,
TAFA2, TANK, TAOK2, TAP1, TAP2, TARS2, TAS1R1, TASOR, TASOR2, TATDN3, TBC1D12, TBC1D13, TBC1D15, TBC1D16, TBC1D19, TBC1D20, TBC1D22A, TBC1D8, TBCB, TBCD, TBL1X, TBL3, TBP, TBPL1, TBX10,
TCEA1, TCEA2, TCERG1, TCF12, TCFL5, TCHP, TECPR2, TEFM, TELO2, TEX10, TEX14, TFRC, TGFBI, TGIF2, TGM2, TGOLN2, THADA, THAP11, THAP4, THEM4, THOC2, THOC5, THTPA, THUMPD1, THUMPD2,
THUMPD3, TIGD1, TIGD2, TIMCC, TIMM22, TIMM44, TINF2, TIPIN, TJP3, TK1, TLCD3B, TLDC2, TM2D3, TM4SF1, TM9SF1, TM9SF4, TMBIM6, TMC7, TMCC3, TMEM101, TMEM106C, TMEM109, TMEM121, TMEM127, TMEM131,
TMEM14B, TMEM14C, TMEM150B, TMEM167B, TMEM170A, TMEM179, TMEM18, TMEM181, TMEM183A, TMEM186, TMEM200A, TMEM208, TMEM219, TMEM223, TMEM230, TMEM242, TMEM259, TMEM268, TMSB10, TNFRSF10D, TNFRSF8, TNK2, TNNC2, TNNT1, TNPO2,
TNRC6C, TOB1, TOB2, TOLLIP, TOMM20, TOMM22, TOMM5, TOMM6, TOP3B, TOX4, TP53, TP53RK, TPD52L1, TPD52L2, TPH2, TPK1, TPRKB, TRA2B, TRADD, TRAF7, TRAK2, TRAM1, TRAPPC12, TRAPPC5, TRAPPC6B,
TRAPPC9, TRDMT1, TREX1, TRIAP1, TRIB1, TRIB3, TRIM52, TRIM67, TRIR, TRMT1, TRMT10C, TRMT11, TRMT6, TRMT61B, TRNP1, TRPC4AP, TRPT1, TRUB1, TSC1, TSEN15, TSEN54, TSFM, TSLIG3B, TSLIG3C, TSPAN10,
TSPYL1, TSR3, TSSC4, TSSK6, TTC1, TTC13, TTC19, TTC33, TTC4, TTF1, TTL, TTLL6, TTPAL, TUBB2A, TUBB2B, TUBB4B, TUBD1, TUBE1, TUBGCP3, TUBGCP6, TUFM, TUFT1, TUT1, TVP23C, TXNDC15,
TXNIP, TXNRD1, U2AF2, U2SURP, UBA2, UBA3, UBA52, UBAP2L, UBASH3B, UBB, UBC, UBE2B, UBE2G2, UBE2H, UBE2L3, UBE2L6, UBE2Q1, UBE2S, UBE2V1, UBE2Z, UBE3D, UBOX5, UBR4, UBR5, UBXN1,
UBXN2A, UBXN6, UCHL3, UCK1, UCKL1, UFSP2, UGDH, UGP2, ULK3, UMPS, UNC80, UPF1, UPF2, UQCC1, USF2, USH1G, USHBP1, USP14, USP21, USP31, USP34, USP36, USP37, USP39, USP4,
USP40, USP42, USP7, USPL1, UTP11, UTP25, UTP3, UTP6, UXS1, VAC14, VAMP8, VARS2, VCPKMT, VDAC3, VGF, VLDLR, VMP1, VNN3P, VPS13D, VPS16, VPS25, VPS29, VPS33A, VPS35L, VPS4A,
VPS51, VPS72, VRK2, VRK3, VSNL1, VTA1, VTN, VWA7, VWC2L, WASHC2C, WDFY1, WDPCP, WDR1, WDR11, WDR24, WDR31, WDR36, WDR4, WDR43, WDR45B, WDR48, WDR59, WDR70, WDR74, WDR83,
WDR83OS, WFDC3, WIPI2, WNT10A, WNT2B, WRAP53, WRNIP1, WSB2, XKR9, XPO5, XRCC2, XRCC5, XYLB, YARS1, YDJC, YIF1A, YIPF4, YJU2, YKT6, YLPM1, YPEL1, YPEL5, ZBTB20, ZBTB35, ZBTB37,
ZBTB38, ZBTB4, ZBTB40, ZBTB43, ZBTB45, ZBTB9, ZC3H10, ZC3H6, ZC3H7A, ZC3H7B, ZC3HC1, ZCCHC4, ZCCHC7, ZCCHC9, ZCWPW1, ZDHHC1, ZDHHC17, ZER1, ZFAT, ZFHX2, ZFP30, ZFP90, ZFPM1, ZFR, ZFR2,
ZG16B, ZGPAT, ZKSCAN8, ZMYND8, ZNF106, ZNF14, ZNF148, ZNF165, ZNF184, ZNF195, ZNF2, ZNF20, ZNF205, ZNF207, ZNF213, ZNF214, ZNF217, ZNF221, ZNF225, ZNF23, ZNF232, ZNF248, ZNF256, ZNF264, ZNF268,
ZNF280C, ZNF280D, ZNF285, ZNF292, ZNF3, ZNF318, ZNF329, ZNF337, ZNF34, ZNF343, ZNF350, ZNF354B, ZNF37A, ZNF391, ZNF398, ZNF414, ZNF417, ZNF425, ZNF426, ZNF440, ZNF460, ZNF461, ZNF473, ZNF490, ZNF501,
ZNF514, ZNF518A, ZNF528, ZNF552, ZNF554, ZNF556, ZNF569, ZNF570, ZNF579, ZNF580, ZNF581, ZNF589, ZNF609, ZNF627, ZNF628, ZNF629, ZNF638, ZNF649, ZNF689, ZNF696, ZNF721, ZNF747, ZNF764, ZNF773, ZNF781,
ZNF782, ZNF783, ZNF786, ZNF791, ZNF830, ZNF843, ZNF878, ZNF879, ZNFX1, ZNHIT2, ZNHIT3, ZNRD2, ZRANB2, ZSCAN12, ZSCAN16, ZSCAN25, ZSCAN26, ZSCAN30, ZSCAN9, ZSWIM7
